Organism: Homo sapiens
Source: DisGeNET, curated associations
Class: Congenital Abnormality

Associated genes (4):
- TFAP2B (transcription factor AP-2 beta): score 0.31; GENOMICS_ENGLAND; 1 papers
- ABL1 (ABL proto-oncogene 1, non-receptor tyrosine kinase): score 0.30; GENOMICS_ENGLAND; 1 papers
- TFAP2A (transcription factor AP-2 alpha): score 0.30; GENOMICS_ENGLAND; 1 papers
- TBX22 (T-box transcription factor 22): score 0.30; GENOMICS_ENGLAND; 1 papers

Disease: Clinodactyly
UMLS: C4551485
